Phenotype: exoccipital
Organism: Danio rerio
Source: ZFIN single-gene phenotypes, by affected structure or process
Aspect: zebrafish anatomy
Paired cartilage bone that bears a large foramen (lateral occipital foramen).  Contacts the supraoccipital dorsally, the epiotic laterally and the basioccipital ventrally. Forms the posterior hind margin of the cranium and borders the lateral and posterior margins of the forum (foramen) magnum.
Identifier: ZFA:0000661
Synonyms: exoccipitals
Parent terms: is a endochondral bone; part of occipital region; part of chondrocranium; part of neurocranium

Genes whose perturbation gives this phenotype (2):
- nkx3-2 (NK3 homeobox 2): (increased size) nkx3-2<ua5011/ua5011> (AB) ZDB-PUB-200613-5; (fused with exoccipital) nkx3-2<uu2803/uu2803>; ba2Tg (AB) ZDB-PUB-210820-6; (increased size) nkx3-2<el802/el802> ZDB-PUB-200613-5
- meox1 (mesenchyme homeobox 1): (decreased size) meox1<tm26/tm26> (TU) ZDB-PUB-181003-18
